# RP3-400B16.1

Organism: Homo sapiens
Source: miEAA, NPInter mature

microRNAs (1):
hsa-miR-106a-3p
